cortical actin cytoskeleton organization
Saccharomyces cerevisiae S288C, Gene Ontology annotations

A process that is carried out at the cellular level which results in the assembly, arrangement of constituent parts, or disassembly of actin-based cytoskeletal structures in the cell cortex, i.e. just beneath the plasma membrane.

Identifier: GO:0030866
Synonyms: actin cortex stabilization; cortical actin cytoskeleton organisation; cortical actin cytoskeleton stabilization
Parent terms: is a actin cytoskeleton organization; is a cortical cytoskeleton organization
Child terms with annotated genes: actin cortical patch assembly (14); actin cortical patch organization (23); actomyosin contractile ring organization (18)
Aspect: biological process
Evidence codes: IBA biological aspect of ancestor; IGI genetic interaction; IMP mutant phenotype

Genes annotated directly (5):
- MSS4 (1-phosphatidylinositol-4-phosphate 5-kinase): involved in, IMP PMID:10930462
- SCD5 (Scd5p): involved in, IGI with RVS161 PMID:12181333; IGI with ABP1 PMID:12181333; IGI with SAC6 PMID:12181333; IGI with RVS167 PMID:12181333; 1 more
- STT4 (1-phosphatidylinositol 4-kinase STT4): involved in, IMP PMID:10930462
- CHC1 (clathrin heavy chain): involved in, IGI with SCD5 PMID:12181333; IMP PMID:12181333
- SWF1 (palmitoyltransferase SWF1): involved in, IMP PMID:18701706

Genes annotated directly: involved in, IBA (4):
- SUR7 (Sur7p)
- FMP45 (Fmp45p)
- ARC40 (Arc40p)
- YNL194C (uncharacterized protein)

Further genes annotated to more specific terms (40):
PRK1 ARC15 MYO1 ARC35 ZIP1 ARC18 MLC1 TPM1 TWF1 HOF1 EDE1 SLA2 CHS2 ARC19 ENT1 AKL1 BNI1 ENT2 SLA1 PFY1 ABP1 MLC2 ARP2 CDC12 AIM3
PAN1 ENT4 ACT1 SHS1 TPM2 ARK1 BNR1 SPR28 LDB17 RVS167 CDC11 ARP3 IQG1 GID12 SYP1
